microRNA set: Elfn2
Species: Mus musculus
Database: miEAA, miRTarBase mature

microRNAs (2):
mmu-miR-26a-5p, mmu-miR-9-5p
